# PMC6565579-MGG3-7-e656-s002.xlsx-Sheet1-Table S2 FGFR3 FOXNI Keratinocyte Gene List FGFR3

Organism: Homo sapiens
Source: Enrichr library Rummagene kinases
Set type: gene sets mined from supplementary tables of open-access papers
Resource: https://rummagene.com/

Genes (107):
- ADAM21 (ADAM metallopeptidase domain 21)
- AKT1 (AKT serine/threonine kinase 1)
- ALDH3B2 (aldehyde dehydrogenase 3 family member B2)
- ANKRD1 (ankyrin repeat domain 1)
- ANKRD11 (ankyrin repeat domain 11)
- ANXA1 (annexin A1)
- ARHGDIA (Rho GDP dissociation inhibitor alpha)
- ATP1B3 (ATPase Na+/K+ transporting subunit beta 3)
- ATP6V1F (ATPase H+ transporting V1 subunit F)
- ATXN7L3B (ataxin 7 like 3B)
- AZIN1 (antizyme inhibitor 1)
- CDC42BPA (CDC42 binding protein kinase alpha)
- CDH3 (cadherin 3)
- CDS1 (CDP-diacylglycerol synthase 1)
- CDS2 (CDP-diacylglycerol synthase 2)
- CEACAM1 (CEA cell adhesion molecule 1)
- CEACAM5 (CEA cell adhesion molecule 5)
- CEACAM6 (CEA cell adhesion molecule 6)
- CEACAM7 (CEA cell adhesion molecule 7)
- CFB (complement factor B)
- CHGA (chromogranin A)
- CHMP1B (charged multivesicular body protein 1B)
- CKB (creatine kinase B)
- CRABP1 (cellular retinoic acid binding protein 1)
- CRABP2 (cellular retinoic acid binding protein 2)
- CRACR2A (calcium release activated channel regulator 2A)
- DBI (diazepam binding inhibitor, acyl-CoA binding protein)
- DUSP1 (dual specificity phosphatase 1)
- EGFR (epidermal growth factor receptor)
- EIF3E (eukaryotic translation initiation factor 3 subunit E)
- EML2 (EMAP like 2)
- FBN2 (fibrillin 2)
- FOXN1 (forkhead box N1)
- GAS6 (growth arrest specific 6)
- GLYR1 (glyoxylate reductase 1 homolog)
- GNG10 (G protein subunit gamma 10)
- GNG11 (G protein subunit gamma 11)
- GSN (gelsolin)
- HLA-DRB1 (major histocompatibility complex, class II, DR beta 1)
- HLA-DRB3 (major histocompatibility complex, class II, DR beta 3)
- HLA-DRB4 (major histocompatibility complex, class II, DR beta 4)
- HLA-DRB5 (major histocompatibility complex, class II, DR beta 5)
- HMCES (5-hydroxymethylcytosine binding, ES cell specific)
- HNRNPUL2 (heterogeneous nuclear ribonucleoprotein U like 2)
- HP (haptoglobin)
- HPR (haptoglobin-related protein)
- IL17RC (interleukin 17 receptor C)
- ILF3 (interleukin enhancer binding factor 3)
- ITGA6 (integrin subunit alpha 6)
- IVL (involucrin)
- KLF13 (KLF transcription factor 13)
- KRT10 (keratin 10)
- LGALS7 (galectin 7)
- LGALS7B (galectin 7B)
- LYRM9 (LYR motif containing 9)
- MAP1B (microtubule associated protein 1B)
- MAPK3 (mitogen-activated protein kinase 3)
- MMP12 (matrix metallopeptidase 12)
- MRPL33 (mitochondrial ribosomal protein L33)
- MTLN (mitoregulin)
- NFIX (nuclear factor I X)
- NKAIN3 (sodium/potassium transporting ATPase interacting 3)
- NOTCH1 (notch receptor 1)
- NUCB1 (nucleobindin 1)
- NUMA1 (nuclear mitotic apparatus protein 1)
- OR4N2 (olfactory receptor family 4 subfamily N member 2)
- OR4N4 (olfactory receptor family 4 subfamily N member 4)
- OR4N4C (olfactory receptor family 4 subfamily N member 4C)
- OR6C76 (olfactory receptor family 6 subfamily C member 76)
- PCDHGC3 (protocadherin gamma subfamily C, 3)
- PDIA6 (protein disulfide isomerase family A member 6)
- PIK3CA (phosphatidylinositol-4,5-bisphosphate 3-kinase catalytic subunit alpha)
- PLCD1 (phospholipase C delta 1)
- PLEC (plectin)
- PSG1 (pregnancy specific beta-1-glycoprotein 1)
- PSG3 (pregnancy specific beta-1-glycoprotein 3)
- PSG4 (pregnancy specific beta-1-glycoprotein 4)
- PSG6 (pregnancy specific beta-1-glycoprotein 6)
- PSG7 (pregnancy specific beta-1-glycoprotein 7)
- PSG8 (pregnancy specific beta-1-glycoprotein 8)
- PSG9 (pregnancy specific beta-1-glycoprotein 9)
- PTCD2 (pentatricopeptide repeat domain 2)
- PTPRO (protein tyrosine phosphatase receptor type O)
- RAB35 (RAB35, member RAS oncogene family)
- RPLP1 (ribosomal protein lateral stalk subunit P1)
- RPS24 (ribosomal protein S24)
- RUNX2 (RUNX family transcription factor 2)
- S100A8 (S100 calcium binding protein A8)
- SEMA3F (semaphorin 3F)
- SERPINB3 (serpin family B member 3)
- SERPINB4 (serpin family B member 4)
- SFSWAP (splicing factor SWAP)
- SH3GLB2 (SH3 domain containing GRB2 like, endophilin B2)
- SLC9B1 (solute carrier family 9 member B1)
- STEAP1 (STEAP family member 1)
- STEAP1B (STEAP family member 1B)
- TAF6L (TATA-box binding protein associated factor 6 like)
- TGM2 (transglutaminase 2)
- TNFSF18 (TNF superfamily member 18)
- TP53 (tumor protein p53)
- TRIM31 (tripartite motif containing 31)
- TTC22 (tetratricopeptide repeat domain 22)
- UAP1 (UDP-N-acetylglucosamine pyrophosphorylase 1)
- UBE2H (ubiquitin conjugating enzyme E2 H)
- UPK1A (uroplakin 1A)
- ZBTB7C (zinc finger and BTB domain containing 7C)
- ZFP36L2 (ZFP36 like 2 zinc finger CCCH-type)

Study: PMC6565579
